# positive regulation of mitotic cell cycle (GO:0045931)

Organism: Drosophila melanogaster
Source: FlyEnrichr library GO Biological Process 2018
Set type: genes annotated to a Gene Ontology biological process

Genes (18):
ben Brca2 CG10738 crol Delta dpn Gen Mcm10 mi Mgtor mus201 Myb nopo png pzg SkpA stg twe
